# VERBAL DECLARATIVE MEMORY

Organism: Homo sapiens
Source: Enrichr library GWAS Catalog 2025
Set type: genes mapped to variants associated with a trait
Resource: https://www.ebi.ac.uk/gwas

Genes (53):
- VPS26B (VPS26 retromer complex component B)
- LRRTM4 (leucine rich repeat transmembrane neuronal 4)
- SEMA5A (semaphorin 5A)
- B3GAT1 (beta-1,3-glucuronyltransferase 1)
- BHLHE22 (basic helix-loop-helix family member e22)
- NCAPD3 (non-SMC condensin II complex subunit D3)
- ISL1 (ISL LIM homeobox 1)
- NECTIN2 (nectin cell adhesion molecule 2)
- TOMM40 (translocase of outer mitochondrial membrane 40)
- ANXA10 (annexin A10)
- PMEPA1 (prostate transmembrane protein, androgen induced 1)
- SKOR1 (SKI family transcriptional corepressor 1)
- PARP8 (poly(ADP-ribose) polymerase family member 8)
- MBP (myelin basic protein)
- TLCD4 (TLC domain containing 4)
- APOC1 (apolipoprotein C1)
- TENM4 (teneurin transmembrane protein 4)
- MTRR (5-methyltetrahydrofolate-homocysteine methyltransferase reductase)
- GFRA2 (GDNF family receptor alpha 2)
- FTMT (ferritin mitochondrial)
- CYP7B1 (cytochrome P450 family 7 subfamily B member 1)
- DOK2 (docking protein 2)
- DACH1 (dachshund family transcription factor 1)
- PRR16 (proline rich 16)
- APOE (apolipoprotein E)
- DGKB (diacylglycerol kinase beta)
- HDHD5 (haloacid dehalogenase like hydrolase domain containing 5)
- MAP2K5 (mitogen-activated protein kinase kinase 5)
- AJAP1 (adherens junctions associated protein 1)
- CHD6 (chromodomain helicase DNA binding protein 6)
- ADA2 (adenosine deaminase 2)
- ZBP1 (Z-DNA binding protein 1)
- SPOCK3 (SPARC (osteonectin), cwcv and kazal like domains proteoglycan 3)
- RIN2 (Ras and Rab interactor 2)
- ZRANB2 (zinc finger RANBP2-type containing 2)
- PPP3CC (protein phosphatase 3 catalytic subunit gamma)
- PCDH20 (protocadherin 20)
- TDRD3 (tudor domain containing 3)
- SLC39A14 (solute carrier family 39 member 14)
- ATP8B4 (ATPase phospholipid transporting 8B4 (putative))
- TTC21A (tetratricopeptide repeat domain 21A)
- EMILIN3 (elastin microfibril interfacer 3)
- ETV1 (ETS variant transcription factor 1)
- NARS2 (asparaginyl-tRNA synthetase 2, mitochondrial)
- TBC1D1 (TBC1 domain family member 1)
- ZNF236 (zinc finger protein 236)
- HS3ST4 (heparan sulfate-glucosamine 3-sulfotransferase 4)
- GCFC2 (GC-rich sequence DNA-binding factor 2)
- CSRNP1 (cysteine and serine rich nuclear protein 1)
- PTGER3 (prostaglandin E receptor 3)
- RWDD3 (RWD domain containing 3)
- KLHL1 (kelch like family member 1)
- SLC27A2 (solute carrier family 27 member 2)
